# Cytomel

Organism: Homo sapiens
Source: DSigDB
Evidence: approved drug, PubChem bioassay activity

Targets (15):
- AHR (aryl hydrocarbon receptor): Potency 7.1436 uM; AhR Potency (uM) 10.0906 uM
- ALDH1A1 (aldehyde dehydrogenase 1 family member A1): Potency 6.3096 uM
- BAZ2B (bromodomain adjacent to zinc finger domain 2B): Potency 50.1187 uM
- BLM (BLM RecQ like helicase): Potency 25.1189 uM
- ESR1 (estrogen receptor 1): Potency 8.0153 uM; ER Potency (uM) 30.708 uM; Potency 40.1715 uM; Potency 51.0126 uM
- GMNN (geminin DNA replication inhibitor): Potency 20.5962 uM
- GPR55 (G protein-coupled receptor 55)
- HPGD (15-hydroxyprostaglandin dehydrogenase): Potency 28.1838 uM
- MCL1 (MCL1 apoptosis regulator, BCL2 family member): IC50 14.6874 uM
- NFE2L2 (NFE2 like bZIP transcription factor 2): Potency 12.7033 uM
- NR3C1 (nuclear receptor subfamily 3 group C member 1)
- POLB (DNA polymerase beta): Potency 19.9526 uM
- PPARG (peroxisome proliferator activated receptor gamma)
- THRA (thyroid hormone receptor alpha)
- THRB (thyroid hormone receptor beta)
